Organism: Homo sapiens
Source: GenCC gene-disease validity submissions

Genes (2):
- PIK3R5 (phosphoinositide-3-kinase regulatory subunit 5): supportive (autosomal recessive, Orphanet) PMID:22065524
- SETX (senataxin): definitive (autosomal recessive, Ambry Genetics); strong (autosomal recessive, Labcorp Genetics (formerly Invitae)) PMID:14770181 PMID:16636238; supportive (autosomal recessive, Orphanet) PMID:14770181 PMID:20301333

Disease: spinocerebellar ataxia, autosomal recessive, with axonal neuropathy 2
Identifier: MONDO:0018996
